microRNA set: cGMP binding (GO:0030553)
Species: Homo sapiens
Database: miEAA, GO Annotations indirect mature

microRNAs (114):
hsa-miR-769-3p hsa-miR-3620-3p hsa-miR-3663-5p hsa-miR-5681b hsa-miR-499b-5p hsa-miR-335-3p hsa-miR-1910-3p hsa-miR-10a-5p hsa-miR-5685 hsa-miR-1287-3p hsa-miR-1-3p hsa-miR-3619-3p hsa-miR-4713-3p hsa-miR-1827 hsa-miR-203b-3p hsa-miR-570-3p hsa-miR-199a-5p hsa-miR-199b-5p hsa-miR-3922-5p hsa-miR-6840-3p hsa-miR-615-3p hsa-miR-19b-3p hsa-miR-548aa hsa-miR-323a-5p hsa-miR-511-3p
hsa-miR-30e-3p hsa-miR-484 hsa-miR-204-3p hsa-miR-3177-5p hsa-miR-548bb-3p hsa-miR-3612 hsa-miR-3155a hsa-miR-619-5p hsa-miR-4720-5p hsa-miR-371b-5p hsa-miR-8066 hsa-miR-548d-3p hsa-miR-223-5p hsa-miR-383-3p hsa-miR-6848-3p hsa-miR-7158-3p hsa-miR-4494 hsa-miR-4680-5p hsa-miR-30a-3p hsa-miR-1225-3p hsa-miR-4490 hsa-miR-548ap-3p hsa-miR-548h-3p hsa-miR-29b-2-5p hsa-miR-450b-3p
hsa-miR-373-5p hsa-miR-6867-5p hsa-miR-3611 hsa-miR-3157-5p hsa-miR-5579-5p hsa-miR-650 hsa-miR-1252-5p hsa-miR-3185 hsa-miR-4690-3p hsa-miR-6807-5p hsa-miR-4284 hsa-miR-6506-5p hsa-miR-190a-3p hsa-miR-876-3p hsa-miR-433-5p hsa-miR-7152-3p hsa-miR-3942-3p hsa-miR-7151-5p hsa-miR-26b-5p hsa-miR-6749-3p hsa-miR-6511a-5p hsa-miR-944 hsa-miR-4302 hsa-miR-4786-5p hsa-miR-4646-5p
hsa-miR-1324 hsa-miR-5692a hsa-miR-616-5p hsa-miR-4691-3p hsa-miR-548z hsa-miR-4433a-3p hsa-miR-892c-5p hsa-miR-2116-3p hsa-miR-659-3p hsa-miR-372-5p hsa-miR-125b-5p hsa-miR-3192-5p hsa-miR-19a-3p hsa-miR-7977 hsa-miR-30d-3p hsa-miR-24-3p hsa-miR-638 hsa-miR-548t-3p hsa-miR-6843-3p hsa-miR-548ac hsa-miR-574-5p hsa-miR-3155b hsa-miR-149-5p hsa-miR-33a-3p hsa-miR-155-5p
hsa-miR-339-5p hsa-miR-3910 hsa-miR-192-5p hsa-miR-5011-5p hsa-let-7d-3p hsa-miR-10b-5p hsa-miR-371a-5p hsa-miR-5002-5p hsa-miR-4314 hsa-miR-1233-3p hsa-miR-6748-3p hsa-miR-335-5p hsa-miR-4753-5p hsa-miR-665
